Organism: Caenorhabditis elegans
Source: Alliance of Genome Resources curated wild-type expression

Genes expressed here (2):
- elt-6 (Transcription factor elt-6): (Nematoda Life Stage, in situ reporter) PMID:11532911
- egl-18 (Putative transcription factor egl-18): (Nematoda Life Stage, in situ reporter) PMID:11532911

Structure: ABaraaaapa
embryonic cell
Identifier: WBbt:0006448
Parent terms: is a embryonic cell
